mmu-let-7e
Mus musculus, miRecords validated targets

Validated targets (1):
- Tlr4 (toll-like receptor 4): PMID 19699171
